# cochlea

Organism: Mus musculus
Source: TISSUES (Jensen lab), knowledge channel; confidence from 1 to 5
Aspect: BrendaTissueOBO

A division of the bony labyrinth of the inner ear of higher vertebrates that is usually coiled like a snail shell and is the seat of the hearing organ.

Genes annotated directly: confidence 4, UniProtKB-RC (7):
Camsap3, Coch, Dio2, Gsdme, Otof, Spen, Usp9x

Identifier: BTO:0000267
Parent terms: part of vestibular system
